Organism: Homo sapiens
Source: Human Phenotype Ontology gene annotations

Genes with this phenotype in their diseases (8):
- ASH1L (ASH1 like histone lysine methyltransferase): intellectual developmental disorder, autosomal dominant 52 (OMIM:617796, 1/1)
- BCOR (BCL6 corepressor): microphthalmia, syndromic 2 (OMIM:300166)
- DST (dystonin): congenital myopathy 29 (OMIM:621510, 1/4)
- GAD1 (glutamate decarboxylase 1): developmental and epileptic encephalopathy 89 (OMIM:619124, 1/11)
- PUF60 (poly(U) binding splicing factor 60): 8q24.3 microdeletion syndrome (ORPHA:508488, frequent)
- RAB3GAP2 (RAB3 GTPase activating non-catalytic protein subunit 2): Warburg micro syndrome 2 (OMIM:614225, 1/1)
- SMS (spermine synthase): X-linked intellectual disability, Snyder type (ORPHA:3063, occasional)
- ZFX (zinc finger protein X-linked): intellectual developmental disorder, X-linked, syndromic 37 (OMIM:301118, 1/18)

Phenotype: Asymmetry of the ears
An asymmetriy, i.e., difference in size, shape or position between the left and right ear.
Identifier: HP:0010722
Synonyms: Asymmetric ears
Parent terms: is a Abnormal location of ears
